Organism: Rattus norvegicus
Source: Rat Genome Database disease ontology annotations
Evidence codes: ISO sequence orthology

Genes annotated directly (1):
- Cyp11a1 (cytochrome P450, family 11, subfamily a, polypeptide 1): ISO from ClinVar

Further genes annotated to more specific terms (23):
- Avpr1a (arginine vasopressin receptor 1A)
- Avpr2 (arginine vasopressin receptor 2)
- Bmpr2 (bone morphogenetic protein receptor type 2)
- Cyp11b1 (cytochrome P450, family 11, subfamily b, polypeptide 1)
- Cyp11b2 (cytochrome P450, family 11, subfamily b, polypeptide 2)
- Cyp17a1 (cytochrome P450, family 17, subfamily a, polypeptide 1)
- Cyp21a1 (cytochrome P450, family 21, subfamily a, polypeptide 1)
- Dcc (DCC netrin 1 receptor)
- H6pd (hexose-6-phosphate dehydrogenase (glucose 1-dehydrogenase))
- Hsd11b1 (hydroxysteroid 11-beta dehydrogenase 1)
- Hsd3b2 (hydroxy-delta-5-steroid dehydrogenase, 3 beta- and steroid delta-isomerase 2)
- Htr4 (5-hydroxytryptamine receptor 4)
- Igfals (insulin-like growth factor binding protein, acid labile subunit)
- Igfbp3 (insulin-like growth factor binding protein 3)
- Il6st (interleukin 6 cytokine family signal transducer)
- Pde8b (phosphodiesterase 8B)
- Pole (DNA polymerase epsilon, catalytic subunit)
- Por (cytochrome p450 oxidoreductase)
- Pparg (peroxisome proliferator-activated receptor gamma)
- Prkar1a (protein kinase cAMP-dependent type I regulatory subunit alpha)
- Ren (renin)
- Star (steroidogenic acute regulatory protein)
- Wnt4 (Wnt family member 4)

Disease: Adrenogenital Syndrome
Abnormal SEX DIFFERENTIATION or congenital DISORDERS OF SEX DEVELOPMENT caused by abnormal levels of steroid hormones expressed by the GONADS or the ADRENAL GLANDS, such as in CONGENITAL ADRENAL HYPERPLASIA and ADRENAL CORTEX NEOPLASMS. Due to abnormal steroid biosynthesis, clinical features include VIRILISM in females; FEMINIZATION in males; or precocious sexual development in children.
Identifier: DOID:9002128
Synonyms: Adrenogenital Syndromes
Parent terms: is a disorder of sexual development; is a syndrome
Child terms with annotated genes: congenital adrenal hyperplasia (18); hyperandrogenism (7)
